# chondroitin sulfate proteoglycan biosynthetic process

Organism: Xenopus laevis
Source: Gene Ontology annotations
Aspect: biological process
Evidence codes: IEA electronic annotation

The chemical reactions and pathways resulting in the formation of chondroitin sulfate proteoglycans, which consist of a core protein linked to a chondroitin sulfate glycosaminoglycan. The chondroitin sulfate chain is composed of the repeating disaccharide unit beta-(1,4)-D-glucuronic acid-beta-(1,3)-N-acetyl-D-galactosamine, the latter of which can be O-sulfated. Chondroitin sulfate chains are covalently linked to serine/threonine residues (O-linked) of the core protein via a tetrasaccharide linker sequence (xylose-galactose-galactose-glucuronate).

Genes annotated directly: acts upstream of or within, IEA (4):
- chst3.L (carbohydrate (chondroitin 6) sulfotransferase 3 L homeolog)
- csgalnact1.L (chondroitin sulfate N-acetylgalactosaminyltransferase 1 L homeolog)
- csgalnact1.S (chondroitin sulfate N-acetylgalactosaminyltransferase 1 S homeolog)
- csgalnact2.L (chondroitin sulfate N-acetylgalactosaminyltransferase 2 L homeolog)

Identifier: GO:0050650
Synonyms: chondroitin sulfate proteoglycan anabolism; chondroitin sulfate proteoglycan biosynthesis; chondroitin sulfate proteoglycan formation; chondroitin sulfate proteoglycan synthesis; chondroitin sulphate proteoglycan biosynthesis; chondroitin sulphate proteoglycan biosynthetic process
Parent terms: is a proteoglycan biosynthetic process; is a chondroitin sulfate proteoglycan metabolic process; is a protein O-linked glycosylation via xylose
